Organism: Gallus gallus
Source: miEAA, GO Annotations indirect mature

microRNAs (1):
- gga-miR-181a-5p

microRNA set: mitotic cell cycle (GO:0000278)
